Microtus oaxacensis: curated Gene Ontology annotations
Source: UniProt-GOA
Evidence codes: ISS sequence or structural similarity

mitochondrial inner membrane (cellular component, GO:0005743)
- MT-CYB (Cytochrome b): located in, ISS
